Gene set: starvation
Species: Homo sapiens
Database: Harmonizome dataset GeneRIF Biological Term Annotations
Set type: biological term
Association: gene-biological term associations from literature-supported statements describing functions of genes
Measurement: association by literature curation

Genes (98):
ALPI, ANXA1, ATF2, ATF4, ATG9A, ATM, ATP2C1, BBC3, BCL10, BCL2, BCL2L1, BECN1, BTRC, CAMKK2, CASP8, CCND1, CDK2, CDK4, CLIC4, CYP17A1, DDIT3, DHRSX, DVL2, EIF2A, EIF2AK3,
EIF2AK4, FGF21, FNBP1L, FOXO1, FOXO3, FTMT, G6PD, GAS5, GAS6, GAS7, GHRL, GSK3B, HDAC4, HDAC6, HERPUD1, IFNG, IGF1R, IL6, INS, ITGA5, ITGB1, KDM7A, KLF6, LEP, LIPG,
MAP1LC3A, MAP1LC3B, MCTS1, MTOR, NCK1, NOS2, NR3C1, NUAK1, NUCB2, PDGFRB, PHGDH, PIK3C3, PKM, POLR2A, PRKAA1, PRKAA2, PRKN, PTEN, PTGDS, PTGS2, RALB, ROCK1, RPL11, RRN3, SH3GLB1,
SKP2, SLC7A3, SP1, SQSTM1, SREBF2, STAT5B, TFEB, TGFB1, TIGAR, TMEM74, TMPRSS15, TP53, TP73, TSC2, UBQLN1, UBQLN2, ULK1, USF1, USP21, USP33, VAMP7, VEGFA, WIPI2
